Organism: Mus musculus
Source: Alliance of Genome Resources curated wild-type expression (part 6 of 6)
Aspect: anatomical structure

Genes expressed here, continued:
- Smarcd3: (TS23, RNA in situ) PMID:14701856
- Smc1a: (TS22, RNA in situ) PMID:14681479
- Smc2: (TS22, RNA in situ) PMID:14681479
- Smc4: (TS22, RNA in situ) PMID:14681479; (TS23, RNA in situ) PMID:21267068
- Smim11: (TS22, RNA in situ) PMID:14681479; (TS22, RNA in situ) PMID:12466854
- Smndc1 (survival motor neuron domain containing 1): (TS23, RNA in situ) PMID:21267068
- Smoc2: (TS22, RNA in situ) PMID:22152679
- Smpd2 (sphingomyelin phosphodiesterase 2, neutral): (TS22, RNA in situ) PMID:14681479
- Smyd2: (TS23, RNA in situ) PMID:21267068
- Snai1: (TS22, RNA in situ) PMID:14681479
- Snap25: (TS23, RNA in situ) PMID:21267068
- Snap29: (TS23, RNA in situ) PMID:21267068
- Snap91 (synaptosomal-associated protein 91): (TS23, RNA in situ) PMID:21267068
- Snapc3 (small nuclear RNA activating complex, polypeptide 3): (TS23, RNA in situ) PMID:21267068
- Snca: (TS22, immunohistochemistry) PMID:19885730; (TS24, immunohistochemistry) PMID:19885730; 5 more
- Snd1: (TS27, RNA in situ) PMID:16033648; (TS21, RNA in situ) PMID:16033648
- Snhg8: (TS22, RNA in situ) PMID:14681479
- Snrnp200: (TS21, RNA in situ) PMID:16033648; (TS27, RNA in situ) PMID:16033648
- Snrnp35: (TS21, RNA in situ) PMID:16033648; (TS27, RNA in situ) PMID:16033648
- Snrnp70: (TS27, RNA in situ) PMID:16033648; (TS21, RNA in situ) PMID:16033648
- Snrpa: (TS21, RNA in situ) PMID:16033648; (TS27, RNA in situ) PMID:16033648
- Snrpa1: (TS27, RNA in situ) PMID:16033648; (TS23, RNA in situ) PMID:21267068; 1 more
- Snrpb2: (TS21, RNA in situ) PMID:16033648
- Snrpe: (TS27, RNA in situ) PMID:16033648; (TS21, RNA in situ) PMID:16033648
- Snrpf: (TS21, RNA in situ) PMID:16033648; (TS27, RNA in situ) PMID:16033648
- Snrpg: (TS21, RNA in situ) PMID:16033648; (TS27, RNA in situ) PMID:16033648
- Snrpn: (TS23, RNA in situ) PMID:21267068
- Snurf: (TS23, RNA in situ) PMID:21267068
- Snw1: (TS22, RNA in situ) PMID:14681479
- Snx11 (sorting nexin 11): (TS23, RNA in situ) PMID:21267068
- Snx5: (TS23, RNA in situ) PMID:21267068
- Sobp: (TS28, RNA in situ) PMID:18579736
- Socs2: (TS20, RNA in situ) PMID:10867663
- Socs4 (suppressor of cytokine signaling 4): (TS23, RNA in situ) PMID:21267068
- Sod1: (TS24, immunohistochemistry) PMID:18716442; (TS25, RNA in situ) PMID:17786570; 8 more
- Sod2: (TS21, RNA in situ) PMID:21710439; (TS26, immunohistochemistry) PMID:21710439; 11 more
- Son: (TS27, RNA in situ) PMID:16033648; (TS22, RNA in situ) PMID:12466854; 2 more
- Sorbs1: (TS23, RNA in situ) PMID:21267068
- Sorcs2: (TS23, RNA in situ) PMID:21267068; (TS24, RNA in situ) PMID:11165493
- Sorl1: (TS23, RNA in situ) PMID:21267068
- Sostdc1: (TS23, RNA in situ) PMID:21267068
- Sowaha: (TS23, RNA in situ) PMID:21267068
- Sox10: (TS20, knock-in reporter) PMID:11156606
- Sox11: (TS17, RNA in situ) PMID:18403418; (TS26, RNA in situ) PMID:18403418; 5 more
- Sox12: (TS17, RNA in situ) PMID:18403418; (TS26, RNA in situ) PMID:18403418; 2 more
- Sox2: (TS23, RNA in situ) PMID:21267068; (TS22, immunohistochemistry) PMID:27902722; 2 more
- Sox4: (TS17, RNA in situ) PMID:18403418; (TS20, RNA in situ) PMID:18403418; 3 more
- Sox9 (SRY (sex determining region Y)-box 9): (TS22, RNA in situ) PMID:14681479
- Sp1: (TS21, immunohistochemistry) PMID:24627491
- Sp7: (TS19, RT-PCR) PMID:24427155
- Sp8: (TS20, RNA in situ) PMID:14526104
- Spag5: (TS22, RNA in situ) PMID:14681479; (TS22, RNA in situ) PMID:23351521; 1 more
- Spart: (TS23, RNA in situ) PMID:21267068
- Spast: (TS22, RNA in situ) PMID:14681479
- Spatc1l: (TS22, RNA in situ) PMID:12466854
- Spdef: (TS22, RNA in situ) PMID:14681479
- Spef1: (TS23, RNA in situ) PMID:21267068
- Spen: (TS27, RNA in situ) PMID:16033648; (TS21, RNA in situ) PMID:16033648
- Spg7 (SPG7, paraplegin matrix AAA peptidase subunit): (TS24, RNA in situ) PMID:15226823
- Sphk2: (TS22, RNA in situ) PMID:14681479
- Spice1: (TS23, RNA in situ) PMID:21267068
- Spink4: (TS23, RNA in situ) PMID:21267068
- Spint1: (TS28, RT-PCR) PMID:20152175
- Spint2: (TS23, RNA in situ) PMID:21267068; (TS28, RT-PCR) PMID:20152175
- Spns2: (TS23, RNA in situ) PMID:21267068
- Spock1: (TS20, RNA in situ) PMID:10640720; (TS23, RNA in situ) PMID:21267068
- Spred2: (TS19, knock-in reporter) PMID:20882678
- Spring1: (TS23, RNA in situ) PMID:21267068
- Sprn: (TS23, RNA in situ) PMID:21267068
- Sprr1a (small proline-rich protein 1A): (TS22, RNA in situ) PMID:14681479
- Spry2: (TS20, RNA in situ) PMID:11960706
- Sptlc3: (TS23, RNA in situ) PMID:21267068; (TS22, RNA in situ) PMID:14681479
- Srbd1: (TS23, RNA in situ) PMID:21267068
- Src: (TS22, immunohistochemistry) PMID:20881139
- Srebf1: (TS22, RNA in situ) PMID:14681479
- Srek1: (TS21, RNA in situ) PMID:16033648; (TS27, RNA in situ) PMID:16033648
- Srek1ip1: (TS27, RNA in situ) PMID:16033648; (TS21, RNA in situ) PMID:16033648
- Srgap2: (TS27, RNA in situ) PMID:19137586; (TS21, RNA in situ) PMID:19137586; 3 more
- Srgap3 (SLIT-ROBO Rho GTPase activating protein 3): (TS22, RNA in situ) PMID:14681479
- Srpk1: (TS22, RNA in situ) PMID:14681479
- Srpk2: (TS23, RNA in situ) PMID:21267068
- Srrm1: (TS21, RNA in situ) PMID:16033648; (TS27, RNA in situ) PMID:16033648
- Srsf1: (TS21, RNA in situ) PMID:16033648; (TS27, RNA in situ) PMID:16033648
- Srsf10: (TS21, RNA in situ) PMID:16033648; (TS27, RNA in situ) PMID:16033648
- Srsf11: (TS27, RNA in situ) PMID:16033648; (TS21, RNA in situ) PMID:16033648
- Srsf2: (TS27, RNA in situ) PMID:16033648; (TS21, RNA in situ) PMID:16033648
- Srsf4: (TS27, RNA in situ) PMID:16033648; (TS21, RNA in situ) PMID:16033648
- Srsf5: (TS21, RNA in situ) PMID:16033648; (TS27, RNA in situ) PMID:16033648
- Srsf6: (TS21, RNA in situ) PMID:16033648; (TS27, RNA in situ) PMID:16033648
- Srsf7: (TS21, RNA in situ) PMID:16033648
- Srsf9: (TS27, RNA in situ) PMID:16033648
- Ssb: (TS27, RNA in situ) PMID:16033648; (TS21, RNA in situ) PMID:16033648
- Ssbp2: (TS23, RNA in situ) PMID:21267068
- St14: (TS28, RT-PCR) PMID:20152175
- St18: (TS20, RNA in situ) PMID:24214099; (TS21, RNA in situ) PMID:24214099
- St3gal5: (TS23, RNA in situ) PMID:11059835; (TS21, RNA in situ) PMID:11059835; 1 more
- St6gal1: (TS22, RNA in situ) PMID:14681479
- St8sia4: (TS23, RNA in situ) PMID:21267068
- St8sia6: (TS23, RNA in situ) PMID:21267068; (TS22, RNA in situ) PMID:24427155
- Stat3: (TS28, RNA in situ) PMID:15226823
- Stat6: (TS23, RNA in situ) PMID:21267068
- Stau1: (TS27, RNA in situ) PMID:16033648; (TS21, RNA in situ) PMID:16033648
- Stau2: (TS23, RNA in situ) PMID:21267068; (TS21, RNA in situ) PMID:16033648; 1 more
- Stc2: (TS23, RNA in situ) PMID:21267068
- Stil: (TS22, RNA in situ) PMID:14681479
- Stk10 (serine/threonine kinase 10): (TS23, RNA in situ) PMID:21267068
- Stk25 (serine/threonine kinase 25 (yeast)): (TS22, RNA in situ) PMID:14681479
- Stk26: (TS22, RNA in situ) PMID:14681479
- Stk33: (TS23, RNA in situ) PMID:21267068
- Stk38 (serine/threonine kinase 38): (TS23, RNA in situ) PMID:21267068; (TS22, RNA in situ) PMID:14681479
- Stmn1: (TS23, immunohistochemistry) PMID:11226711; (TS24, immunohistochemistry) PMID:11226711; 5 more
- Stmn2: (TS20, immunohistochemistry) PMID:8221886; (TS20, immunohistochemistry) PMID:11226711; 14 more
- Stmn3: (TS23, RNA in situ) PMID:21267068; (TS22, RNA in situ) PMID:14681479
- Stmn4: (TS22, RNA in situ) PMID:14681479
- Stoml3: (TS25, immunohistochemistry) PMID:12239636; (TS25, RNA in situ) PMID:12239636; 5 more
- Strap: (TS23, RNA in situ) PMID:21267068
- Strbp: (TS27, RNA in situ) PMID:16033648; (TS21, RNA in situ) PMID:16033648; 1 more
- Stx12: (TS23, RNA in situ) PMID:21267068
- Stx2: (TS23, RNA in situ) PMID:21267068
- Stxbp1: (TS20, RNA in situ) PMID:9817915
- Stxbp2: (TS23, RNA in situ) PMID:21267068
- Stxbp6: (TS23, RNA in situ) PMID:21267068
- Styk1: (TS23, RNA in situ) PMID:21267068
- Sub1: (TS27, RNA in situ) PMID:16033648; (TS21, RNA in situ) PMID:16033648
- Sucla2: (TS22, RNA in situ) PMID:17626619; (TS22, RNA in situ) PMID:14681479
- Suclg1: (TS22, RNA in situ) PMID:17626619; (TS22, RNA in situ) PMID:14681479
- Suclg2 (succinate-Coenzyme A ligase, GDP-forming, beta subunit): (TS23, RNA in situ) PMID:21267068; (TS22, RNA in situ) PMID:17626619; 1 more
- Sulf1: (TS17, RNA in situ) PMID:17116694
- Sult1c1: (TS23, RNA in situ) PMID:21267068
- Sult1d1: (TS23, RNA in situ) PMID:21267068
- Sult1e1: (TS23, RNA in situ) PMID:21267068; (TS22, RNA in situ) PMID:14681479
- Sult2a8: (TS23, RNA in situ) PMID:21267068
- Sult2b1: (TS23, RNA in situ) PMID:21267068; (TS22, RNA in situ) PMID:14681479
- Suox: (TS22, RNA in situ) PMID:14681479
- Supt16: (TS23, RNA in situ) PMID:21267068; (TS22, RNA in situ) PMID:14681479
- Supt7l: (TS21, RNA in situ) PMID:16033648; (TS27, RNA in situ) PMID:16033648
- Sv2a: (TS22, RNA in situ) PMID:14681479
- Sv2b: (TS22, RNA in situ) PMID:14681479; (TS23, RNA in situ) PMID:21267068
- Sv2c: (TS22, RNA in situ) PMID:14681479
- Svop: (TS22, RNA in situ) PMID:14681479
- Svopl: (TS23, RNA in situ) PMID:21267068
- Syn1: (TS23, RNA in situ) PMID:21267068
- Syncrip: (TS27, RNA in situ) PMID:16033648; (TS21, RNA in situ) PMID:16033648; 1 more
- Syne2: (TS22, RNA in situ) PMID:14681479
- Syne4: (TS23, RNA in situ) PMID:21267068
- Synj1: (TS22, RNA in situ) PMID:14681479
- Synj2: (TS22, RNA in situ) PMID:14681479
- Syt1: (TS22, RNA in situ) PMID:14681479; (TS23, RNA in situ) PMID:21267068
- Syt11: (TS22, RNA in situ) PMID:14681479
- Syt13: (TS22, RNA in situ) PMID:14681479
- Syt2: (TS22, RNA in situ) PMID:14681479
- Syt4: (TS22, RNA in situ) PMID:14681479
- Syt5: (TS22, RNA in situ) PMID:14681479; (TS23, RNA in situ) PMID:21267068
- Syt7: (TS22, RNA in situ) PMID:14681479
- Sytl3: (TS23, RNA in situ) PMID:21267068
- Taar2: (TS28, RT-PCR) PMID:17556730
- Taar3: (TS28, RT-PCR) PMID:17556730
- Taar4 (trace amine-associated receptor 4): (TS28, RT-PCR) PMID:17556730
- Taar5: (TS28, RT-PCR) PMID:17556730
- Taar6: (TS28, RT-PCR) PMID:17556730
- Taar9: (TS28, RT-PCR) PMID:17556730
- Tab2: (TS22, RNA in situ) PMID:14681479
- Tacc3: (TS25, RNA in situ) PMID:11025203
- Taco1: (TS23, RNA in situ) PMID:21267068
- Tacr1: (TS22, RNA in situ) PMID:14681479
- Tacr3: (TS22, RNA in situ) PMID:14681479
- Taf10: (TS20, RNA in situ) PMID:12773572
- Taf13: (TS23, RNA in situ) PMID:21267068
- Taf15: (TS21, RNA in situ) PMID:16033648; (TS27, RNA in situ) PMID:16033648
- Taf1d (TATA-box binding protein associated factor, RNA polymerase I, D): (TS22, RNA in situ) PMID:14681479
- Tagln3: (TS24, RNA in situ) PMID:32857879
- Tardbp: (TS21, RNA in situ) PMID:16033648; (TS27, RNA in situ) PMID:16033648
- Tars1: (TS22, RNA in situ) PMID:14681479
- Tars3: (TS22, RNA in situ) PMID:14681479
- Tas2r143: (TS23, RNA in situ) PMID:21267068
- Tbc1d24: (TS23, RNA in situ) PMID:21267068
- Tbc1d8: (TS23, RNA in situ) PMID:21267068
- Tbce: (TS23, RNA in situ) PMID:21267068
- Tbk1 (TANK-binding kinase 1): (TS22, RNA in situ) PMID:14681479
- Tbpl1: (TS23, RNA in situ) PMID:21267068
- Tbr1: (TS22, RNA in situ) PMID:14681479
- Tceal1: (TS21, RNA in situ) PMID:33100228
- Tceal3: (TS21, RNA in situ) PMID:33100228
- Tceal5: (TS21, RNA in situ) PMID:33100228
- Tceal8: (TS21, RNA in situ) PMID:33100228
- Tceal9: (TS21, RNA in situ) PMID:33100228
- Tcf12: (TS22, RNA in situ) PMID:14681479
- Tcf4 (transcription factor 4): (TS22, RNA in situ) PMID:14681479
- Tcf7: (TS28, RNA in situ) PMID:15226823
- Tcf7l1: (TS22, RNA in situ) PMID:14681479
- Tcf7l2 (transcription factor 7 like 2, T cell specific, HMG box): (TS22, RNA in situ) PMID:14681479; (TS22, RNA in situ) PMID:17953485
- Tchp: (TS23, RNA in situ) PMID:21267068
- Tcim: (TS23, RNA in situ) PMID:21267068
- Tcta: (TS23, RNA in situ) PMID:21267068
- Tctn3: (TS23, RNA in situ) PMID:21267068
- Tdg: (TS26, RNA in situ) PMID:9794235
- Tdh: (TS22, RNA in situ) PMID:14681479; (TS23, RNA in situ) PMID:21267068
- Tdrd12: (TS21, RNA in situ) PMID:16033648; (TS27, RNA in situ) PMID:16033648
- Tdrd7: (TS27, RNA in situ) PMID:16033648; (TS21, RNA in situ) PMID:16033648
- Tdrkh: (TS21, RNA in situ) PMID:16033648; (TS27, RNA in situ) PMID:16033648
- Tead1: (TS24, RNA in situ) PMID:8702974
- Tead2: (TS24, RNA in situ) PMID:8702974
- Tead3: (TS25, RNA in situ) PMID:9671946
- Tec: (TS26, RNA in situ) PMID:9419413; (TS22, RNA in situ) PMID:9419413
- Tecpr2: (TS23, RNA in situ) PMID:21267068
- Tecr: (TS22, RNA in situ) PMID:14681479
- Tekt1: (TS22, RNA in situ) PMID:9786996
- Tenm1: (TS22, RNA in situ) PMID:14681479
- Tenm2: (TS22, RNA in situ) PMID:17953485; (TS22, RNA in situ) PMID:14681479
- Tenm3: (TS22, RNA in situ) PMID:14681479
- Tesc: (TS20, immunohistochemistry) PMID:19345287; (TS23, RNA in situ) PMID:21267068; 1 more
- Tex15: (TS23, RNA in situ) PMID:21267068
- Tex2: (TS23, RNA in situ) PMID:21267068
- Tfap2a: (TS21, RNA in situ) PMID:7555706; (TS23, RNA in situ) PMID:7555706
- Tfap2b: (TS21, RNA in situ) PMID:7555706; (TS23, RNA in situ) PMID:7555706
- Tfdp2: (TS23, RNA in situ) PMID:21267068
- Tfip11: (TS23, RNA in situ) PMID:21267068; (TS27, RNA in situ) PMID:16033648
- Tgfa: (TS23, RNA in situ) PMID:21267068
- Tgfb2: (TS21, RNA in situ) PMID:2401212; (TS24, RNA in situ) PMID:2015789; 2 more
- Tgfbr1: (TS22, RNA in situ) PMID:14681479; (TS23, RNA in situ) PMID:21267068
- Tgif1 (TGFB-induced factor homeobox 1): (TS28, RNA in situ) PMID:27243442
- Tgif2: (TS22, RNA in situ) PMID:14681479; (TS23, RNA in situ) PMID:21267068
- Tgm2 (transglutaminase 2, C polypeptide): (TS22, RNA in situ) PMID:14681479; (TS23, RNA in situ) PMID:21267068
- Tgs1: (TS27, RNA in situ) PMID:16033648; (TS21, RNA in situ) PMID:16033648
- Tgtp1: (TS22, RNA in situ) PMID:14681479
- Tgtp2: (TS22, RNA in situ) PMID:14681479
- Thpo (thrombopoietin): (TS23, RNA in situ) PMID:21267068
- Thrsp: (TS22, RNA in situ) PMID:14681479
- Thsd7a: (TS23, RNA in situ) PMID:21267068
- Thsd7b: (TS21, RNA in situ) PMID:16139508
- Thumpd3: (TS27, RNA in situ) PMID:16033648; (TS21, RNA in situ) PMID:16033648
- Tia1: (TS26, RNA in situ) PMID:8759725; (TS22, RNA in situ) PMID:8759725; 2 more
- Tial1: (TS21, RNA in situ) PMID:16033648; (TS27, RNA in situ) PMID:16033648
- Tiam1: (TS23, RNA in situ) PMID:21267068
- Timeless: (TS16, immunohistochemistry) PMID:12950082
- Timm50: (TS23, RNA in situ) PMID:21267068
- Timm8b: (TS23, RNA in situ) PMID:21267068
- Tinf2: (TS23, RNA in situ) PMID:21267068
- Tjp1: (TS28, western) PMID:8201022; (TS21, immunohistochemistry) PMID:8201022; 4 more
- Tkt: (TS22, RNA in situ) PMID:14681479
- Tle1: (TS27, RNA in situ) PMID:8645603; (TS24, RNA in situ) PMID:8645603; 1 more
- Tle3: (TS22, RNA in situ) PMID:14681479
- Tle4: (TS20, RNA in situ) PMID:8892234; (TS22, RNA in situ) PMID:8892234
- Tle5 (TLE family member 5, transcriptional modulator): (TS22, RNA in situ) PMID:14681479
- Tlr5: (TS21, RNA in situ) PMID:16033648; (TS27, RNA in situ) PMID:16033648
- Tmcc1: (TS26, RNA in situ) PMID:15953540
- Tmcc3: (TS23, RNA in situ) PMID:21267068
- Tmeff1: (TS22, RNA in situ) PMID:14681479
- Tmem107: (TS23, RNA in situ) PMID:21267068
- Tmem130: (TS23, RNA in situ) PMID:21267068
- Tmem131l (transmembrane 131 like): (TS22, RNA in situ) PMID:17953485; (TS22, RNA in situ) PMID:14681479
- Tmem176b: (TS22, RNA in situ) PMID:14681479
- Tmem184a: (TS23, RNA in situ) PMID:21267068
- Tmem184c: (TS23, RNA in situ) PMID:21267068
- Tmem254: (TS23, RNA in situ) PMID:21267068
- Tmem33: (TS23, RNA in situ) PMID:21267068
- Tmem45b: (TS23, RNA in situ) PMID:21267068
- Tmem50b: (TS23, RNA in situ) PMID:21267068; (TS22, RNA in situ) PMID:14681479
- Tmem54 (transmembrane protein 54): (TS22, RNA in situ) PMID:14681479
- Tmem59: (TS23, RNA in situ) PMID:21267068
- Tmem63b: (TS23, RNA in situ) PMID:21267068
- Tmem70: (TS23, RNA in situ) PMID:21267068
- Tmod1: (TS23, RNA in situ) PMID:7851652
- Tmod3: (TS22, RNA in situ) PMID:14681479
- Tmpo: (TS22, RNA in situ) PMID:14681479
- Tmprss15: (TS22, RNA in situ) PMID:12466854
- Tmprss2 (transmembrane protease, serine 2): (TS28, RT-PCR) PMID:20152175; (TS28, RT-PCR) PMID:32379417; 1 more
- Tmprss3: (TS22, RNA in situ) PMID:12466854
- Tmprss4: (TS23, RNA in situ) PMID:21267068; (TS28, RT-PCR) PMID:32379417
- Tmprss6: (TS20, RNA in situ) PMID:12744720; (TS23, RNA in situ) PMID:12744720; 1 more
- Tmtc2: (TS23, RNA in situ) PMID:21267068
- Tnfaip2: (TS23, RNA in situ) PMID:21267068
- Tnfrsf21: (TS23, RNA in situ) PMID:21267068
- Tnmd: (TS25, RNA in situ) PMID:11357195
- Tnni3: (TS22, RNA in situ) PMID:14681479
- Tnrc6a: (TS27, RNA in situ) PMID:16033648; (TS21, RNA in situ) PMID:16033648; 1 more
- Tnrc6c (trinucleotide repeat containing 6c): (TS21, RNA in situ) PMID:16033648; (TS27, RNA in situ) PMID:16033648
- Tom1l1: (TS23, RNA in situ) PMID:21267068
- Tomm34: (TS23, RNA in situ) PMID:21267068
- Tomm70a: (TS22, RNA in situ) PMID:14681479
- Tonsl: (TS23, RNA in situ) PMID:21267068
- Top2a: (TS22, RNA in situ) PMID:14681479
- Top3a: (TS21, RNA in situ) PMID:16033648
- Tor1aip2: (TS22, RNA in situ) PMID:20623326
- Tox3 (TOX high mobility group box family member 3): (TS23, RNA in situ) PMID:21267068
- Tpd52: (TS23, RNA in situ) PMID:21267068
- Tpgs2: (TS23, RNA in situ) PMID:21267068
- Tpi1: (TS22, RNA in situ) PMID:17626619; (TS22, RNA in situ) PMID:14681479
- Tppp: (TS23, RNA in situ) PMID:21267068
- Tppp3: (TS23, RNA in situ) PMID:21267068
- Tpr: (TS23, RNA in situ) PMID:21267068
- Tprg1l: (TS23, RNA in situ) PMID:21267068
- Tra2a: (TS21, RNA in situ) PMID:16033648
- Tra2b: (TS21, RNA in situ) PMID:16033648; (TS27, RNA in situ) PMID:16033648
- Traf4: (TS22, RNA in situ) PMID:14681479
- Tram2: (TS23, RNA in situ) PMID:21267068
- Trappc10: (TS22, RNA in situ) PMID:14681479
- Trappc3: (TS23, RNA in situ) PMID:21267068
- Trappc4 (trafficking protein particle complex 4): (TS23, RNA in situ) PMID:21267068
- Trdmt1: (TS18, RT-PCR) PMID:16288735; (TS25, RT-PCR) PMID:16288735; 1 more
- Trhr: (TS22, RNA in situ) PMID:14681479
- Trim2: (TS23, RNA in situ) PMID:21267068; (TS22, RNA in situ) PMID:24427155
- Trim24: (TS26, RNA in situ) PMID:10525195; (TS27, RNA in situ) PMID:10525195; 2 more
- Trim25 (tripartite motif-containing 25): (TS22, RNA in situ) PMID:14681479; (TS23, RNA in situ) PMID:21267068
- Trim29: (TS23, RNA in situ) PMID:21267068
- Trim36: (TS23, RNA in situ) PMID:21267068
- Trim37: (TS22, RNA in situ) PMID:11578880
- Trim45: (TS23, RNA in situ) PMID:21267068
- Trim62 (tripartite motif-containing 62): (TS23, RNA in situ) PMID:21267068
- Trim66: (TS23, RNA in situ) PMID:21267068
- Trim9: (TS22, RNA in situ) PMID:17953485; (TS22, RNA in situ) PMID:14681479
- Trip13: (TS22, RNA in situ) PMID:14681479
- Trit1 (tRNA isopentenyltransferase 1): (TS22, RNA in situ) PMID:14681479
- Trmt112: (TS21, RNA in situ) PMID:22685353
- Trmt1l: (TS23, knock-in reporter) PMID:17198746; (TS24, knock-in reporter) PMID:17198746
- Trmt2a: (TS27, RNA in situ) PMID:16033648; (TS23, RNA in situ) PMID:21267068
- Trmt6: (TS23, RNA in situ) PMID:21267068
- Trnau1ap: (TS21, RNA in situ) PMID:16033648; (TS27, RNA in situ) PMID:16033648
- Trnp1: (TS23, RNA in situ) PMID:21267068
- Trp53: (TS24, RNA in situ) PMID:1821855
- Trp53bp1: (TS23, RNA in situ) PMID:21267068
- Trp53bp2: (TS22, RNA in situ) PMID:14681479
- Trp53inp1: (TS22, RNA in situ) PMID:14681479
- Trp63: (TS23, RNA in situ) PMID:21267068
- Trp73: (TS23, RNA in situ) PMID:21267068
- Trpm2: (TS22, RNA in situ) PMID:12466854
- Trpv4: (TS26, RNA in situ) PMID:29124201; (TS28, immunohistochemistry) PMID:29124201; 1 more
- Tsbp1: (TS23, RNA in situ) PMID:21267068
- Tsc22d1: (TS22, RNA in situ) PMID:14681479
- Tshz1: (TS27, RNA in situ) PMID:27243442; (TS20, RNA in situ) PMID:27243442; 4 more
- Tshz2: (TS28, RNA in situ) PMID:27243442
- Tshz3: (TS24, RNA in situ) PMID:39420202; (TS26, RNA in situ) PMID:39420202; 2 more
- Tsku: (TS23, RNA in situ) PMID:21267068
- Tspan13: (TS23, RNA in situ) PMID:21267068
- Tspo: (TS22, RNA in situ) PMID:14681479
- Tspyl2: (TS23, immunohistochemistry) PMID:12619135; (TS22, immunohistochemistry) PMID:12619135; 3 more
- Tspyl4: (TS23, RNA in situ) PMID:21267068
- Tst: (TS22, RNA in situ) PMID:14681479
- Ttbk1: (TS23, RNA in situ) PMID:21267068
- Ttc21a: (TS23, RNA in situ) PMID:21267068
- Ttc3: (TS18, RNA in situ) PMID:10473140; (TS22, RNA in situ) PMID:14681479
- Ttc33: (TS23, RNA in situ) PMID:21267068
- Ttc39b: (TS23, RNA in situ) PMID:21267068
- Ttc4: (TS23, RNA in situ) PMID:21267068
- Ttc8: (TS24, immunohistochemistry) PMID:14520415; (TS23, RNA in situ) PMID:21267068; 1 more
- Ttc9b: (TS28, RNA in situ) PMID:15226823
- Ttyh2: (TS28, RNA in situ) PMID:15226823
- Tub: (TS20, RNA in situ) PMID:9700199
- Tuba3b: (TS23, RNA in situ) PMID:21267068
- Tubb3: (TS21, immunohistochemistry) PMID:20881139; (TS21, immunohistochemistry) PMID:17880938; 37 more
- Tubb4a: (TS22, RNA in situ) PMID:14681479
- Tubb6 (tubulin, beta 6 class V): (TS23, RNA in situ) PMID:21267068
- Tubg2: (TS23, RNA in situ) PMID:21267068
- Tuft1: (TS23, RNA in situ) PMID:21267068
- Tug1: (TS27, RNA in situ) PMID:15797018
- Tulp4: (TS23, RNA in situ) PMID:21267068
- Tut1: (TS21, RNA in situ) PMID:16033648; (TS27, RNA in situ) PMID:16033648
- Twf1: (TS22, RNA in situ) PMID:14681479; (TS23, RNA in situ) PMID:21267068
- Twsg1: (TS28, RNA in situ) PMID:15226823
- Txnip (thioredoxin interacting protein): (TS22, RNA in situ) PMID:14681479
- Txnrd1: (TS22, RNA in situ) PMID:14681479; (TS23, RNA in situ) PMID:21267068
- Tyms: (TS22, RNA in situ) PMID:14681479
- Tyro3: (TS23, RNA in situ) PMID:21267068
- U2af1: (TS21, RNA in situ) PMID:16033648; (TS27, RNA in situ) PMID:16033648
- U2af2: (TS23, RNA in situ) PMID:21267068; (TS27, RNA in situ) PMID:16033648; 1 more
- U2surp: (TS21, RNA in situ) PMID:16033648; (TS27, RNA in situ) PMID:16033648
- Ubash3a: (TS22, RNA in situ) PMID:12466854
- Ubash3b: (TS23, RNA in situ) PMID:21267068
- Ube2e1: (TS23, RNA in situ) PMID:21267068
- Ube2g1: (TS23, RNA in situ) PMID:21267068
- Ube2g2: (TS22, RNA in situ) PMID:14681479
- Ube2j1: (TS23, RNA in situ) PMID:21267068
- Ube2k: (TS22, RNA in situ) PMID:14681479
- Ube2t: (TS23, RNA in situ) PMID:21267068
- Ube3b: (TS22, RNA in situ) PMID:14681479
- Ube3c: (TS22, RNA in situ) PMID:14681479
- Ube4b (ubiquitination factor E4B): (TS22, RNA in situ) PMID:14681479
- Ubl4a: (TS23, RNA in situ) PMID:21267068
- Ubqln3: (TS23, RNA in situ) PMID:21267068
- Ubqln5: (TS23, RNA in situ) PMID:21267068
- Ubr4: (TS22, RNA in situ) PMID:14681479
- Ubr5: (TS23, RNA in situ) PMID:21267068
- Uchl1: (TS28, immunohistochemistry) PMID:21302255; (TS23, RNA in situ) PMID:21267068; 3 more
- Uchl4: (TS23, RNA in situ) PMID:21267068
- Uchl5: (TS23, RNA in situ) PMID:21267068
- Uck2: (TS22, RNA in situ) PMID:14681479
- Ucp2: (TS22, RNA in situ) PMID:14681479; (TS23, RNA in situ) PMID:21267068
- Ugdh: (TS22, RNA in situ) PMID:14681479
- Ugt1a10: (TS22, RNA in situ) PMID:14681479
- Ugt1a2 (UDP glucuronosyltransferase 1 family, polypeptide A2): (TS22, RNA in situ) PMID:14681479
- Ugt1a6a: (TS22, RNA in situ) PMID:14681479
- Ugt1a6b (UDP glucuronosyltransferase 1 family, polypeptide A6B): (TS22, RNA in situ) PMID:14681479; (TS23, RNA in situ) PMID:21267068
- Ugt2a1: (TS23, RNA in situ) PMID:21267068; (TS22, RNA in situ) PMID:14681479
- Ugt2a2: (TS23, RNA in situ) PMID:21267068; (TS22, RNA in situ) PMID:14681479
- Ugt2a3: (TS22, RNA in situ) PMID:14681479
- Ugt2b34: (TS22, RNA in situ) PMID:14681479
- Uhrf1 (ubiquitin-like, containing PHD and RING finger domains, 1): (TS23, RNA in situ) PMID:21267068
- Ulk2: (TS22, RNA in situ) PMID:14681479
- Unc13c: (TS23, RNA in situ) PMID:21267068
- Unc5b: (TS23, RNA in situ) PMID:21267068; (TS24, RNA in situ) PMID:23457482; 1 more
- Unc5d: (TS24, RNA in situ) PMID:23457482
- Uncx: (TS23, RNA in situ) PMID:21267068; (TS20, RNA in situ) PMID:11934853; 2 more
- Ung: (TS23, RNA in situ) PMID:21267068
- Upk3a: (TS22, RNA in situ) PMID:25389758; (TS23, RNA in situ) PMID:21267068
- Upp1: (TS22, RNA in situ) PMID:14681479; (TS23, RNA in situ) PMID:21267068
- Uqcr11: (TS22, RNA in situ) PMID:14681479
- Uqcrc1: (TS22, RNA in situ) PMID:14681479
- Uqcrh: (TS22, RNA in situ) PMID:14681479; (TS23, RNA in situ) PMID:21267068
- Urb1 (URB1 ribosome biogenesis 1 homolog (S. cerevisiae)): (TS22, RNA in situ) PMID:12466854
- Uri1: (TS23, immunohistochemistry) PMID:9878255; (TS23, RNA in situ) PMID:21267068
- Urod: (TS22, RNA in situ) PMID:14681479
- Uros: (TS22, RNA in situ) PMID:14681479
- Ush2a: (TS23, RNA in situ) PMID:21267068
- Usp15: (TS23, RNA in situ) PMID:21267068
- Usp16: (TS22, RNA in situ) PMID:14681479
- Usp25: (TS23, RNA in situ) PMID:21267068
- Usp53: (TS23, RNA in situ) PMID:21267068
- Usp8: (TS24, immunohistochemistry) PMID:20633544; (TS22, immunohistochemistry) PMID:20633544
- Utrn: (TS23, RNA in situ) PMID:21267068
- Vamp2: (TS22, RNA in situ) PMID:14681479
- Vangl2: (TS24, immunohistochemistry) PMID:16962386; (TS25, RNA in situ) PMID:16487141
- Vav3: (TS23, RNA in situ) PMID:21267068
- Vax1: (TS20, RNA in situ) PMID:9636075
- Vdac2: (TS22, RNA in situ) PMID:14681479
- Vezt: (TS23, RNA in situ) PMID:21267068
- Vill: (TS23, RNA in situ) PMID:21267068
- Vim: (TS22, RNA in situ) PMID:14681479
- Vldlr: (TS22, RNA in situ) PMID:14681479; (TS23, RNA in situ) PMID:21267068
- Vmn1r206: (TS23, RNA in situ) PMID:21267068
- Vmn1r233 (vomeronasal 1 receptor 233): (TS23, RNA in situ) PMID:21267068
- Vmn1r26: (TS21, RNA in situ) PMID:16033648
- Vopp1: (TS28, RNA in situ) PMID:15226823
- Vps18 (VPS18 CORVET/HOPS core subunit): (TS22, RNA in situ) PMID:14681479
- Vps26c: (TS22, RNA in situ) PMID:12466854
- Vsnl1 (visinin-like 1): (TS23, immunohistochemistry) PMID:22138150; (TS25, immunohistochemistry) PMID:22138150
- Vwa5b2: (TS23, RNA in situ) PMID:21267068
- Washc5: (TS23, RNA in situ) PMID:21267068
- Wdpcp: (TS23, RNA in situ) PMID:21267068
- Wdr17: (TS23, RNA in situ) PMID:21267068
- Wdr31: (TS23, RNA in situ) PMID:21267068
- Wdr47: (TS23, RNA in situ) PMID:21267068
- Wdr7: (TS23, RNA in situ) PMID:21267068
- Wdr90: (TS23, RNA in situ) PMID:21267068
- Wee2: (TS23, RNA in situ) PMID:21267068
- Wls: (TS21, RNA in situ) PMID:20549736; (TS16, immunohistochemistry) PMID:26661618; 3 more
- Wnk1: (TS27, RNA in situ) PMID:23451271; (TS23, RNA in situ) PMID:23451271; 2 more
- Wnt1: (TS22, RNA in situ) PMID:17953485
- Wnt10a: (TS22, RNA in situ) PMID:14681479
- Wnt10b: (TS22, immunohistochemistry) PMID:14688221; (TS22, RNA in situ) PMID:14681479
- Wnt2b: (TS22, RNA in situ) PMID:14681479; (TS22, RNA in situ) PMID:17953485; 1 more
- Wnt4: (TS22, RNA in situ) PMID:14681479
- Wnt5b: (TS23, RNA in situ) PMID:21267068
- Wnt6: (TS22, RNA in situ) PMID:14681479
- Wnt7a: (TS22, RNA in situ) PMID:17953485; (TS22, RNA in situ) PMID:14681479
- Wnt7b (WNT family member 7B): (TS23, RNA in situ) PMID:21267068; (TS22, RNA in situ) PMID:17953485; 1 more
- Wnt8a: (TS22, RNA in situ) PMID:14681479
- Wnt9b: (TS24, RNA in situ) PMID:12573259
- Wscd1: (TS23, RNA in situ) PMID:21267068
- Wt1: (TS26, immunohistochemistry) PMID:15716344
- Xlr3a: (TS23, RNA in situ) PMID:21267068
- Xpo1: (TS22, RNA in situ) PMID:14681479
- Yars1: (TS22, RNA in situ) PMID:14681479
- Ywhae: (TS22, RNA in situ) PMID:14681479
- Ywhag: (TS22, RNA in situ) PMID:14681479
- Ywhah: (TS22, RNA in situ) PMID:14681479
- Zbtb16: (TS22, RNA in situ) PMID:14681479
- Zbtb18: (TS20, RNA in situ) PMID:17447250; (TS21, RNA in situ) PMID:17447250
- Zbtb34: (TS23, RNA in situ) PMID:21267068
- Zbtb7b: (TS23, RNA in situ) PMID:21267068
- Zbtb7c (zinc finger and BTB domain containing 7C): (TS23, RNA in situ) PMID:21267068
- Zc2hc1a (zinc finger, C2HC-type containing 1A): (TS23, RNA in situ) PMID:21267068
- Zcchc10: (TS21, RNA in situ) PMID:16033648; (TS27, RNA in situ) PMID:16033648
- Zcchc12: (TS23, RNA in situ) PMID:21267068; (TS27, RNA in situ) PMID:16033648
- Zcchc13: (TS21, RNA in situ) PMID:16033648; (TS27, RNA in situ) PMID:16033648
- Zcchc17: (TS21, RNA in situ) PMID:16033648; (TS27, RNA in situ) PMID:16033648
- Zcchc18: (TS23, RNA in situ) PMID:15939374; (TS23, RNA in situ) PMID:21267068; 2 more
- Zcchc4: (TS27, RNA in situ) PMID:16033648; (TS21, RNA in situ) PMID:16033648
- Zcchc7: (TS27, RNA in situ) PMID:16033648; (TS23, RNA in situ) PMID:21267068
- Zcrb1 (zinc finger CCHC-type and RNA binding motif 1): (TS27, RNA in situ) PMID:16033648; (TS21, RNA in situ) PMID:16033648
- Zdhhc13: (TS23, RNA in situ) PMID:21267068
- Zdhhc8: (TS23, RNA in situ) PMID:21267068
- Zeb2 (zinc finger E-box binding homeobox 2): (TS25, RNA in situ) PMID:15006694; (TS22, RNA in situ) PMID:14681479
- Zfand5: (TS22, RNA in situ) PMID:14681479
- Zfhx3: (TS28, RNA in situ) PMID:27243442
- Zfp219 (zinc finger protein 219): (TS23, RNA in situ) PMID:21267068
- Zfp24: (TS23, RNA in situ) PMID:18096443; (TS20, RNA in situ) PMID:18096443
- Zfp280d: (TS23, RNA in situ) PMID:21267068
- Zfp36l3: (TS23, RNA in situ) PMID:21267068
- Zfp386: (TS23, RNA in situ) PMID:21267068
- Zfp41: (TS28, RNA in situ) PMID:15226823
- Zfp423: (TS22, RNA in situ) PMID:14681479; (TS22, RNA in situ) PMID:17953485; 1 more
- Zfp503: (TS19, RNA in situ) PMID:18351672; (TS23, RNA in situ) PMID:18351672; 2 more
- Zfp516: (TS22, RNA in situ) PMID:14681479; (TS23, RNA in situ) PMID:21267068
- Zfp536: (TS23, RNA in situ) PMID:21267068
- Zfp638: (TS21, RNA in situ) PMID:16033648
- Zfp655: (TS22, RNA in situ) PMID:14681479; (TS23, RNA in situ) PMID:21267068
- Zfp664: (TS23, RNA in situ) PMID:21267068
- Zfp687: (TS23, RNA in situ) PMID:21267068
- Zfp7 (zinc finger protein 7): (TS23, RNA in situ) PMID:21267068
- Zfp768: (TS28, RNA in situ) PMID:15226823
- Zfp788: (TS22, RNA in situ) PMID:14681479
- Zfp954: (TS23, RNA in situ) PMID:21267068
- Zfp972: (TS23, RNA in situ) PMID:21267068
- Zfyve27: (TS23, RNA in situ) PMID:21267068
- Zgrf1: (TS22, RNA in situ) PMID:14681479
- Zhx1: (TS28, RNA in situ) PMID:27243442
- Zhx2: (TS28, RNA in situ) PMID:27243442
- Zhx3: (TS22, RNA in situ) PMID:14681479; (TS28, RNA in situ) PMID:27243442
- Zkscan1: (TS23, RNA in situ) PMID:21267068
- Zmat4: (TS23, RNA in situ) PMID:21267068
- Zmiz2: (TS23, RNA in situ) PMID:21267068
- Zrsr2: (TS21, RNA in situ) PMID:16033648
- Zrsr2-ps1: (TS27, RNA in situ) PMID:16033648; (TS21, RNA in situ) PMID:16033648

Structure: olfactory epithelium
Identifier: EMAPA:17606
Parent terms: part of nasal pit epithelium; part of nasal cavity epithelium
